Organism: Candida parapsilosis CDC317
Source: Gene Ontology annotations
Aspect: biological process
Evidence codes: IEA electronic annotation

Genes annotated directly (1):
- POL2 (DNA polymerase epsilon catalytic subunit): acts upstream of or within, IEA

GO term: mitotic DNA replication leading strand elongation
Any leading strand elongation that is involved in mitotic cell cycle DNA replication.
Identifier: GO:1903460
Synonyms: leading strand elongation involved in DNA replication involved in S phase involved in mitotic cell cycle; leading strand elongation involved in DNA replication involved in S-phase involved in mitotic cell cycle; leading strand elongation involved in mitotic DNA replication; leading strand elongation involved in mitotic nuclear cell cycle DNA replication
Parent terms: is a leading strand elongation; is a DNA strand elongation involved in mitotic DNA replication
